# endopeptidase activator activity

Organism: Sus scrofa
Source: Gene Ontology annotations
Aspect: molecular function
Evidence codes: IBA biological aspect of ancestor; IEA electronic annotation

Binds to and increases the activity of an endopeptidase.

Genes annotated directly (3):
- PSME1 (proteasome activator subunit 1): enables, IBA
- PSME3 (proteasome activator subunit 3): enables, IEA; IBA
- PSME2 (proteasome activator subunit 2): enables, IBA

Genes annotated directly: enables, IEA (9):
- APH1A (aph-1 homolog A, gamma-secretase subunit)
- APH1B (aph-1 homolog B, gamma-secretase subunit)
- FURIN (furin, paired basic amino acid cleaving enzyme)
- MALT1 (MALT1 paracaspase)
- NCSTN (nicastrin)
- NRDC (nardilysin convertase)
- PSENEN (presenilin enhancer, gamma-secretase subunit)
- PSMD14 (proteasome 26S subunit, non-ATPase 14)
- SFRP2 (secreted frizzled related protein 2)

Further genes annotated to more specific terms (3):
BAD, HSPD1, TIMM50

Identifier: GO:0061133
Parent terms: is a peptidase activator activity; is a endopeptidase regulator activity
Child terms with annotated genes: cysteine-type endopeptidase activator activity (3)
